# Macf1 (microtubule-actin crosslinking factor 1)

Organism: Mus musculus
Source: TransmiR v3, ChIP-seq

Level 1: binding at a predicted promoter (1):
- mmu-mir-101c
